# PMC4733145-pgen.1005827.s005.xlsx-DM1 ASEs Common To both-ASEs In Cote Jasmin With 5 PSI Change From WT To DM1 DMPK

Organism: Homo sapiens
Source: Enrichr library Rummagene kinases
Set type: gene sets mined from supplementary tables of open-access papers
Resource: https://rummagene.com/

Genes (67):
APC, MYL6, CLCN2, DUSP12, UEVLD, ENO3, DTNA, HDAC10, PHKA2, TPCN2, SLC26A7, PCM1, MYO5A, TACC2, CHRNG, SYNE1, TCF7L2, YBX3, CHRNA1, SMAD5, MYLK, TRPV4, ACHE, EVC, SCN9A,
KCNK2, MTMR3, MORF4L2, ARHGEF11, CALD1, SYNE2, SIRT2, DMD, PHKB, SLC44A2, HDAC3, CLCC1, SGCA, MUSK, GANC, CACNA1C, PDLIM3, SORBS2, CAMK2G, KCNH1, INSR, PTCD2, CDK5, TRPC1, CHRNA5,
MOV10L1, TTN, TBC1D1, QKI, NEO1, CREM, PPP1R12B, ITPR1, ASPH, FKTN, HCN3, LEF1, MEF2D, TRPM4, SMTN, ABCB8, CAST

Study: PMC4733145
